EIF4EBP2
Homo sapiens, Harmonizome dataset Pathway Commons Protein-Protein Interactions

eukaryotic translation initiation factor 4E binding protein 2. This gene encodes a member of the eukaryotic translation initiation factor 4E binding protein family. The gene products of this family bind eIF4E and inhibit translation initiation. However, insulin and other growth factors can release this inhibition via a phosphorylation-dependent disruption of their binding to eIF4E. Regulation of protein production through these gene products have been implicated in cell proliferation, cell differentiation and viral infection. [provided by RefSeq, Oct 2008] (NCBI Entrez Gene Database, 1979)

Link: http://www.ncbi.nlm.nih.gov/gene/1979
Set type: interacting protein
Association: protein-protein associations from low-throughput or high-throughput protein-protein interaction data
Measurement: association by data aggregation

Genes (9):
TAF1, ELAVL1, UBC, MTOR, MYC, BAG3, EIF4E, HNF1A, HNF4A
